Organism: Arabidopsis thaliana
Source: Gene Ontology annotations
Aspect: biological process
Evidence codes: IBA biological aspect of ancestor; IDA direct assay; IEA electronic annotation; IMP mutant phenotype

Genes annotated directly (7):
- ADNT1 (adenine nucleotide transporter 1): acts upstream of or within, IDA PMID:18923018
- cox1 (cytochrome c oxidase subunit 1): involved in, IEA; IBA
- FH (frataxin-like protein): acts upstream of or within, IMP PMID:15474026
- KP1 (kinesin-like protein 1): acts upstream of or within, IMP PMID:21406623 | involved in, IMP PMID:21406623
- QS (quinolinate synthase): acts upstream of or within, IMP PMID:18978034
- RHD2 (NADPH/respiratory burst oxidase protein D): acts upstream of or within, IMP PMID:10898773
- VDAC3 (voltage dependent anion channel 3): acts upstream of or within, IMP PMID:21406623

Genes annotated directly: involved in, IBA (11):
AT2G07785, AT2G07786, AT5G11770, nad4, ND1, ndhA, ndhD, ndhK, SDH2-1, SDH2-2, SDH2-3

Further genes annotated to more specific terms (188):
AT3G27240, AOX1C, ATCS, HXK2, AT1G76550, AT5G08300, FBA8, AT1G15120, SDH6, AT2G07695, SDH8, PPR40, PDH-E1 BETA, CSY2, COX3, AT3G13930, SDH5, ENOC, AT3G10860, AT3G52990, AT5G56350, PDE345, mMDH1, AT5G08670, MAB1,
AT1G79010, EMB1467, PPC3, SDH4, AT3G55810, ndhF, SDH3-1, AT4G29480, LTA2, PNP-A, SDH3-2, AOX1B, AT5G08690, PGK, AT5G67490, CI51, AT4G26210, PFK6, GAPCP-1, AT1G20950, IDH1, AT5G40810, AT3G03070, PFK7, atpB,
AT2G07687, IDH-VI, AT4G37830, AT1G54220, SDH1-2, AT5G58330, D2HGDH, SMP2, AOX2, iPGAM1, PFK3, AT2G36580, AT5G18800, ndhB, AT3G06310, nad4L, MTACP-1, PKP-BETA1, AT2G19680, FBA4, AT4G32470, FUM1, IDH-V, FBA1, PFK2,
cox2, AT5G13430, ACO3, PKP-ALPHA, ETFQO, PDH-E1 ALPHA, AT2G20420, PGM, FBA7, AT1G51650, PPC2, PFK1, PGI1, PMDH1, AT5G23250, AT5G08570, AT3G49160, FBA5, ND2, AT5G63680, ndhE, LOS2, AT5G65750, AT3G15640, E1 ALPHA,
AT2G01090, AT1G56190, IDH-IV, IDH-III, At2g07695, SDH1-1, ND5, ICDH, GAPCP-2, ENO1, AT5G42740, NDC1, MDH, SDH7, FBA6, AT3G55650, AT5G14590, GAPC2, ACO2, HKL1, AT1G22170, LTA3, HKL3, AOX1A, CYTC-2,
ACO1, AOX1D, AT3G55410, AT5G55070, PPC4, FBA2, HXK3, AT3G52730, AT5G05370, AT1G76200, AT3G04050, PPC1, SDHAF2, AT4G26910, CIB22, cICDH, AT2G02510, AT4G26390, AT3G25960, CSY1, AT2G07727, AT3G07480, nad7, iPGAM2, IM,
ATHXK4, AT1G47845, PFK4, AT1G80230, c-NAD-MDH2, AT1G52710, mtACP2, TPI, IVD, PMDH2, IAR4, CSY5, AT2G34590, GAPC1, AT5G25450, CYTC-1, PFK5, PKp3, TIM, mMDH2, c-NAD-MDH1, PGK1, IDH2, AT5G13440, EMB3003,
CSY3, ATP5, AT4G02580, MT-CYB, AT5G08680, LPD1, AT1G16700, MEE51, c-NAD-MDH3, AT1G12000, AT1G14450, HXK1, FUM2

GO term: aerobic respiration
The enzymatic release of energy from inorganic and organic compounds (especially carbohydrates and fats) which requires oxygen as the terminal electron acceptor.
Identifier: GO:0009060
Parent terms: is a cellular respiration
Child terms with annotated genes: pyruvate decarboxylation to acetyl-CoA (12); glycolytic process (58); tricarboxylic acid cycle (53); oxidative phosphorylation (69); alternative respiration (11); aerobic electron transport chain (46)
